Glycerophospholipid metabolism
Saccharomyces cerevisiae, YeastEnrichr library KEGG 2019

Set type: genes taking part in a curated pathway

Genes (39):
- ALE1 (lysophospholipid acyltransferase)
- AYR1 (acylglycerone-phosphate reductase)
- CDS1 (phosphatidate cytidylyltransferase)
- CHO1 (CDP-diacylglycerol-serine O-phosphatidyltransferase)
- CHO2 (phosphatidylethanolamine N-methyltransferase)
- CKI1 (bifunctional choline kinase/ethanolamine kinase CKI1)
- CLD1 (carboxylic ester hydrolase)
- CPT1 (diacylglycerol cholinephosphotransferase)
- CRD1 (cardiolipin synthase)
- DGK1 (diacylglycerol kinase)
- DPP1 (bifunctional diacylglycerol diphosphate phosphatase/phosphatidate phosphatase)
- ECT1 (ethanolamine-phosphate cytidylyltransferase)
- EKI1 (bifunctional choline kinase/ethanolamine kinase EKI1)
- EPT1 (bifunctional diacylglycerol cholinephosphotransferase/ethanolaminephosphotransferase)
- GDE1 (glycerophosphocholine phosphodiesterase)
- GEP4 (phosphatidylglycerophosphatase)
- GPD1 (glycerol-3-phosphate dehydrogenase (NAD(+)) GPD1)
- GPD2 (glycerol-3-phosphate dehydrogenase (NAD(+)) GPD2)
- GPT2 (bifunctional glycerol-3-phosphate/glycerone-phosphate O-acyltransferase GPT2)
- GUT2 (glycerol-3-phosphate dehydrogenase)
- LOA1 (lysophosphatidic acid acyltransferase LOA1)
- LPP1 (phosphatidate phosphatase LPP1)
- NTE1 (lysophospholipase)
- OPI3 (bifunctional phosphatidyl-N-methylethanolamine N-methyltransferase/phosphatidyl-N-dimethylethanolamine N-methyltransferase)
- PAH1 (phosphatidate phosphatase PAH1)
- PCT1 (choline-phosphate cytidylyltransferase)
- PGC1 (phosphatidylglycerol phospholipase)
- PGS1 (CDP-diacylglycerol--glycerol-3-phosphate 3-phosphatidyltransferase)
- PIS1 (CDP-diacylglycerol--inositol 3-phosphatidyltransferase)
- PLB1 (lysophospholipase)
- PLB2 (lysophospholipase)
- PLB3 (lysophospholipase)
- PSD1 (phosphatidylserine decarboxylase 1)
- PSD2 (phosphatidylserine decarboxylase 2)
- SCT1 (bifunctional glycerol-3-phosphate/glycerone-phosphate O-acyltransferase SCT1)
- SLC1 (1-acylglycerol-3-phosphate O-acyltransferase SLC1)
- SPO14 (phospholipase D)
- TAZ1 (lysophosphatidylcholine acyltransferase)
- TGL4 (triacylglycerol lipase)
